# MP_ABNORMAL_NEURAL_CREST_CELL_APOPTOSIS

Organism: Mus musculus
Source: MSigDB 2026.2.Mm, Mammalian Phenotype Ontology

change in the timing or the number of neural crest cells undergoing programmed cell death

Members (9):
Arb2a Efnb2 Fgf8 Foxi3 Kdm2a Nedd4 Ovol2 Prtg Sox10

Exact source: MP:0009844
